# regulation of cytokine production involved in immune response (GO:0002718)

Organism: Homo sapiens
Source: miEAA, GO Annotations indirect mature

microRNAs (11):
- hsa-miR-193a-3p
- hsa-miR-19a-3p
- hsa-miR-6891-3p
- hsa-miR-3909
- hsa-miR-299-3p
- hsa-miR-193b-3p
- hsa-miR-6852-3p
- hsa-miR-19b-3p
- hsa-miR-96-3p
- hsa-miR-6884-3p
- hsa-miR-6072
